Organism: Homo sapiens
Source: DisGeNET, all sources
Class: Congenital Abnormality

Score 0.3 or more (2):
- DKK1 (dickkopf Wnt signaling pathway inhibitor 1)
- ERF (ETS2 repressor factor)

Score 0.1 to 0.3 (13):
FGFR2, DNMT3A, HRAS, MIPEP, NFIA, NONO, NOTCH3, PAX2, PPP1CB, SKI, CDC45, POLR3A, SETBP1

Score below 0.1, mostly text-mined (26):
- CSF2 (colony stimulating factor 2)
- LAMC2 (laminin subunit gamma 2)
- AKT1 (AKT serine/threonine kinase 1)
- BMPR1A (bone morphogenetic protein receptor type 1A)
- CD48 (CD48 molecule)
- CDX1 (caudal type homeobox 1)
- CREBBP (CREB binding lysine acetyltransferase)
- FGF8 (fibroblast growth factor 8)
- FLNA (filamin A)
- FSHMD1A (facioscapulohumeral muscular dystrophy 1A)
- GH1 (growth hormone 1)
- IGLC2 (immunoglobulin lambda constant 2)
- PHEX (phosphate regulating endopeptidase X-linked)
- PIK3CA (phosphatidylinositol-4,5-bisphosphate 3-kinase catalytic subunit alpha)
- PIK3CB (phosphatidylinositol-4,5-bisphosphate 3-kinase catalytic subunit beta)
- PIK3CD (phosphatidylinositol-4,5-bisphosphate 3-kinase catalytic subunit delta)
- PIK3CG (phosphatidylinositol-4,5-bisphosphate 3-kinase catalytic subunit gamma)
- PRKAR1A (protein kinase cAMP-dependent type I regulatory subunit alpha)
- PTEN (phosphatase and tensin homolog)
- LHX3 (LIM homeobox 3)
- ALDH1A2 (aldehyde dehydrogenase 1 family member A2)
- PHOX2B (paired like homeobox 2B)
- GDF3 (growth differentiation factor 3)
- XYLT1 (xylosyltransferase 1)
- NSD1 (nuclear receptor binding SET domain protein 1)
- GDF6 (growth differentiation factor 6)

Disease: Arnold-Chiari Malformation, Type I
UMLS: C0750929
